Organism: Drosophila melanogaster
Source: Alliance of Genome Resources disease annotations
Evidence codes: IEA electronic annotation

Associated genes (3):
- Nep4 (Neprilysin 4): implicated via orthology, IEA based on MME (Hsa)
- Nep1 (Neprilysin 1): implicated via orthology, IEA based on MME (Hsa)
- Nep2 (Neprilysin 2): implicated via orthology, IEA based on MME (Hsa)

Disease: Charcot-Marie-Tooth disease axonal type 2T
A Charcot-Marie-Tooth disease type 2 that has material basis in homozygous or compound heterozygous mutation in the MME gene on chromosome 3q25.
Identifier: DOID:0110160
Synonyms: AR-CMT2T; Charcot-Marie-Tooth disease, axonal, autosomal recessive, type 2T; CHARCOT-MARIE-TOOTH DISEASE TYPE 2T; CHARCOT-MARIE-TOOTH NEUROPATHY, TYPE 2T; CMT2T; MME-RELATED AUTOSOMAL DOMINANT CHARCOT MARIE TOOTH DISEASE TYPE 2
Parent terms: is a Charcot-Marie-Tooth disease type 2; is a autosomal dominant disease; is a autosomal recessive disease
